Relations of Homo sapiens CETN3 in curated interaction databases, through Pathway Commons

CETN3 interacts with ADCYAP1 (IntAct/BioGRID) [PMID 26186194, 28514442]; AGR2 (IntAct/BioGRID) [PMID 32296183]; ANKS6 (BioGRID) [PMID 35271311]; ATP5F1A (BioGRID) [PMID 30251372]; ATP5F1B (BioGRID) [PMID 30251372]; BCKDK (IntAct/BioGRID) [PMID 26186194, 28514442, 32707033, 33961781]; CALM1 (BioGRID) [PMID 35271311]; CALM2 (BioGRID) [PMID 35271311]; CALM3 (BioGRID) [PMID 35271311]; CCDC127 (BioGRID) [PMID 33961781]; CCP110 (IntAct) [PMID 35709258]; CDK5RAP2 (IntAct) [PMID 35709258]; CEP170 (IntAct) [PMID 35709258]; CEP63 (IntAct) [PMID 35709258]; CETN1 (IntAct/BioGRID) [PMID 28514442, 33961781]; CETN2 (BioGRID) [PMID 35271311]; CKMT2 (IntAct/BioGRID) [PMID 32296183]; CUL3 (BioGRID) [PMID 35563538]; DCAF12L2 (IntAct/BioGRID) [PMID 28514442, 33961781]; DDI1 (BioGRID) [PMID 30251372]; DMAP1 (BioGRID) [PMID 33961781]; DTNBP1 (IntAct/BioGRID) [PMID 26186194, 28514442]; EFCAB11 (BioGRID) [PMID 33961781]; ENY2 (BioGRID) [PMID 35271311]; FBXL13 (BioGRID) [PMID 29348145].
CETN3 interacts with FBXO16 (BioGRID) [PMID 33961781]; FOXA1 (BioGRID) [PMID 30572598]; FTL (BioGRID) [PMID 33961781]; HADHA (BioGRID) [PMID 30251372]; HADHB (BioGRID) [PMID 30251372]; HAUS7 (BioGRID) [PMID 26186194]; HNF4A (BIND) [PMID 14988562]; HSPB1 (IntAct/BioGRID) [PMID 25277244]; IGFBP4 (BioGRID) [PMID 33961781]; IGSF6 (IntAct/BioGRID) [PMID 28514442, 33961781]; IKBKG (IntAct/BioGRID) [PMID 20098747]; IQCF2 (BioGRID) [PMID 33961781]; L1TD1 (IntAct) [PMID 25702638]; LAMP2 (IntAct) [PMID 32814053]; LDB2 (IntAct/BioGRID) [PMID 32296183]; LMNA (BioGRID) [PMID 24623722]; LRIF1 (BioGRID/HPRD) [PMID 16169070]; LRRC25 (BioGRID) [PMID 33961781]; LRRK2 (IntAct/BioGRID) [PMID 29513927]; MCM3AP (BioGRID) [PMID 35271311]; MDN1 (BioGRID) [PMID 30251372]; MFHAS1 (IntAct/BioGRID) [PMID 29513927]; MRPL32 (BioGRID) [PMID 30251372]; MYC (BioGRID) [PMID 35013218]; MYO19 (BioGRID) [PMID 33961781].
CETN3 interacts with NXF5 (BioGRID) [PMID 30251372]; OXLD1 (BioGRID) [PMID 26186194]; PA2G4 (IntAct/BioGRID) [PMID 30021884]; PCM1 (BioGRID) [PMID 35271311]; PDE6D (IntAct/BioGRID/HPRD) [PMID 16169070]; PIPSL (BioGRID) [PMID 33961781]; PNKD (IntAct/BioGRID) [PMID 26186194, 28514442]; PNOC (BioGRID) [PMID 33961781]; POC5 (IntAct/BioGRID) [PMID 25416956, 26638075, 27107012, 28514442, 29892012, 31515488 and 4 more]; RAD23B (BioGRID) [PMID 30251372]; RBCK1 (BioGRID) [PMID 30251372]; RCN1 (IntAct/BioGRID) [PMID 32296183]; RET (BioGRID) [PMID 35271311]; RHOD (IntAct/BioGRID) [PMID 26186194, 28514442, 33961781]; RIF1 (IntAct) [PMID 16169070]; SASS6 (IntAct) [PMID 15665853]; SFI1 (BioGRID) [PMID 35271311]; SGK1 (IntAct/BioGRID) [PMID 32296183]; SGSM1 (IntAct/BioGRID) [PMID 25416956, 32296183, 33961781]; SH3GLB1 (IntAct) [PMID 32814053]; SIK2 (IntAct) [PMID 20708153]; SLC25A41 (BioGRID) [PMID 26186194]; SMG8 (BioGRID) [PMID 35271311]; SOS1 (BioGRID) [PMID 35271311]; STT3A (BioGRID) [PMID 35271311].
CETN3 interacts with SYT6 (BioGRID) [PMID 26186194]; TANK (IntAct/BioGRID) [PMID 30561431]; TCAP (IntAct/BioGRID) [PMID 28514442, 33961781]; TMPRSS13 (BioGRID) [PMID 33961781]; TNNI1 (IntAct/BioGRID) [PMID 32296183]; UNC119 (IntAct/BioGRID/HPRD) [PMID 16169070]; USP44 (BioGRID) [PMID 32076268]; USP49 (IntAct/BioGRID) [PMID 19615732, 33961781, 35367823]; XPC (IntAct/BioGRID) [PMID 28514442, 30251372, 33961781, 34591612, 34591642]; ZWINT (IntAct) [PMID 15824131].
CETN3 is in a complex with ENY2 (IntAct) [PMID 3378895, 14681455, 22307388]; MCM3AP (IntAct) [PMID 3378895, 14681455, 22307388]; PCID2 (IntAct) [PMID 3378895, 14681455, 22307388]; SEM1 (IntAct) [PMID 3378895, 14681455, 22307388].